calcitriol binding
Canis lupus familiaris, Gene Ontology annotations

Binding to calcitriol. Calcitriol (1,25-dihydroxycholecalciferol) is the hormonally active form of vitamin D3.

Identifier: GO:1902098
Synonyms: 1,25-dihydroxycholecalciferol binding; 1,25-dihydroxyvitamin D3 binding; 1alpha,25(OH)2 vitamin D3 binding; 1alpha,25(OH)2D3 binding; 1alpha,25-dihydroxycholecalciferol binding; 1alpha,25-dihydroxyvitamin D3 binding
Parent terms: is a D3 vitamins binding
Aspect: molecular function
Evidence codes: IEA electronic annotation

Genes annotated directly (1):
- VDR (vitamin D receptor): enables, IEA
